GO term: voltage-gated calcium channel activity involved in regulation of presynaptic cytosolic calcium levels
Species: Gallus gallus
Database: Gene Ontology annotations
Description: Regulation of presynaptic cytosolic calcium ion concentrations via the action of voltage-gated calcium ion channels.
Identifier: GO:0099626
Synonyms: voltage-gated calcium channel activity involved in regulation of presynaptic cytosolic calcium levels
Parent terms: is a voltage-gated calcium channel activity involved in regulation of cytosolic calcium levels
Aspect: molecular function
Evidence codes: IEA electronic annotation

Genes annotated directly (3):
- CACNA1D (calcium voltage-gated channel subunit alpha1 D): enables, IEA
- CACNB2 (calcium voltage-gated channel auxiliary subunit beta 2): enables, IEA
- CACNB4 (calcium voltage-gated channel auxiliary subunit beta 4): enables, IEA
